Transcription factor: Irf8 (interferon regulatory factor 8)
Species: Mus musculus
Database: TransmiR v3, ChIP-seq

Level 1: binding at a predicted promoter (143):
mmu-mir-3060 mmu-mir-16-1 mmu-mir-6974 mmu-mir-7061 mmu-mir-141 mmu-mir-7001 mmu-mir-5623 mmu-mir-6999 mmu-mir-7057 mmu-mir-6957 mmu-mir-5104b mmu-mir-23a mmu-mir-1927 mmu-mir-6418 mmu-mir-3074-2 mmu-mir-3084-1 mmu-mir-338 mmu-mir-5627 mmu-mir-9b-2 mmu-mir-301a mmu-mir-6899 mmu-mir-6980 mmu-mir-101a mmu-mir-200c mmu-mir-6915
mmu-mir-7036a mmu-mir-1668 mmu-mir-7023 mmu-mir-6954 mmu-mir-6367 mmu-mir-1900 mmu-mir-6386 mmu-mir-7670 mmu-mir-151 mmu-mir-1932 mmu-mir-3100 mmu-mir-7059 mmu-mir-3088 mmu-mir-8093 mmu-mir-7077 mmu-mir-6236 mmu-mir-106b mmu-mir-12191 mmu-mir-3547 mmu-mir-6397 mmu-mir-15a mmu-mir-8091 mmu-mir-6416 mmu-mir-7659 mmu-mir-8102
mmu-mir-6896 mmu-mir-8100 mmu-mir-7062 mmu-mir-7031 mmu-mir-7035 mmu-mir-6399 mmu-mir-1962 mmu-mir-6360 mmu-mir-3097 mmu-mir-6928 mmu-mir-874 mmu-mir-6959 mmu-mir-7216 mmu-mir-7658 mmu-mir-7656 mmu-mir-664 mmu-mir-7647 mmu-mir-5135 mmu-mir-6546 mmu-mir-7030 mmu-mir-6361 mmu-mir-5616 mmu-mir-7017 mmu-mir-12180 mmu-mir-490
mmu-mir-12192 mmu-mir-25 mmu-mir-3083b mmu-mir-6936 mmu-mir-7118 mmu-mir-326 mmu-mir-24-2 mmu-mir-3473d mmu-mir-7084 mmu-mir-7671 mmu-mir-5119 mmu-mir-6963 mmu-mir-12198 mmu-mir-7078 mmu-mir-6374 mmu-mir-350 mmu-mir-3086 mmu-mir-6914 mmu-mir-1953 mmu-mir-6413 mmu-mir-6956 mmu-mir-6970 mmu-mir-1948 mmu-mir-1936 mmu-mir-7119
mmu-mir-12186 mmu-mir-187 mmu-mir-155 mmu-mir-8112 mmu-mir-27a mmu-mir-497b mmu-mir-5619 mmu-mir-6953 mmu-mir-6988 mmu-mir-7669 mmu-mir-486b mmu-mir-5106 mmu-mir-6398 mmu-mir-5136 mmu-mir-1903 mmu-mir-8098 mmu-mir-28b mmu-mir-6376 mmu-mir-7651 mmu-mir-6943 mmu-mir-1963 mmu-mir-466j mmu-mir-7045 mmu-mir-5129 mmu-mir-8107
mmu-mir-21c mmu-mir-6944 mmu-mir-6541 mmu-mir-7087 mmu-mir-150 mmu-mir-93 mmu-mir-6981 mmu-mir-7687 mmu-mir-7085 mmu-mir-12196 mmu-mir-7681 mmu-mir-6908 mmu-mir-7051 mmu-mir-101c mmu-mir-7012 mmu-mir-8099-1 mmu-mir-484 mmu-mir-6971

Level 2: binding at a promoter supported by high-throughput data (68):
mmu-mir-7676-2, mmu-mir-5130, mmu-mir-721, mmu-mir-6996, mmu-mir-146a, mmu-mir-142a, mmu-mir-1957a, mmu-mir-7652, mmu-mir-3064, mmu-mir-8092, mmu-mir-7683, mmu-mir-677, mmu-mir-5101, mmu-mir-5618, mmu-mir-6935, mmu-mir-7021, mmu-mir-1198, mmu-mir-7227, mmu-mir-7676-1, mmu-mir-7011, mmu-mir-7672, mmu-mir-6961, mmu-mir-1938, mmu-mir-5133, mmu-mir-8114,
mmu-mir-1893, mmu-mir-223, mmu-mir-6997, mmu-mir-6920, mmu-mir-207, mmu-mir-7090, mmu-mir-3091, mmu-mir-706, mmu-mir-6898, mmu-mir-1894, mmu-mir-3066, mmu-mir-3473g, mmu-mir-719, mmu-mir-5122, mmu-mir-3084-2, mmu-mir-339, mmu-mir-744, mmu-mir-219b, mmu-mir-342, mmu-mir-7073, mmu-mir-3971, mmu-mir-5124a, mmu-mir-6951, mmu-mir-7067, mmu-mir-3535,
mmu-mir-6916, mmu-mir-3473e, mmu-mir-7661, mmu-mir-1964, mmu-mir-7027, mmu-mir-423, mmu-mir-5107, mmu-mir-6976, mmu-mir-8108, mmu-mir-697, mmu-mir-681, mmu-mir-1967, mmu-mir-8115, mmu-mir-1982, mmu-mir-22, mmu-mir-21a, mmu-mir-3075, mmu-mir-7650
